Organism: Escherichia coli K-12
Source: Gene Ontology annotations
Aspect: molecular function
Evidence codes: IEA electronic annotation

Genes annotated directly (1):
- ridA: enables, IEA

GO term: 2-iminopropanoate deaminase activity
Catalysis of the reaction: 2-iminopropanoate + H2O = NH4+ + pyruvate.
Identifier: GO:0120243
Parent terms: is a 2-iminobutanoate/2-iminopropanoate deaminase activity
